Organism: Rattus norvegicus
Source: miEAA, GO Annotations indirect mature

microRNAs (7):
- rno-miR-16-5p
- rno-miR-342-3p
- rno-miR-181a-5p
- rno-miR-433-3p
- rno-miR-290
- rno-miR-150-5p
- rno-miR-206-3p

microRNA set: response to purine-containing compound (GO:0014074)
